Organism: Homo sapiens
Source: SignatureDB (Staudt laboratory)

Genes (19):
- NUDCD3
- RPL13
- RPL27
- RPL37
- RPL37A
- RPLP0
- RPLP1
- RPS16
- RPS2
- RPS20
- RPS21
- RPS25
- RPS27A
- RPS3A
- RPS5
- RPS6
- RPS9
- RPSA
- TSPAN4

Gene set: RIBOSOMAL PROTEIN
